microRNA set: NBEA
Species: Homo sapiens
Database: miEAA, miRTarBase mature

microRNAs (11):
hsa-miR-127-3p, hsa-miR-128-3p, hsa-miR-18a-5p, hsa-miR-21-5p, hsa-miR-335-5p, hsa-miR-377-3p, hsa-miR-409-5p, hsa-miR-485-3p, hsa-miR-548b-3p, hsa-miR-9-5p, hsa-miR-935
